Organism: Drosophila melanogaster
Source: Alliance of Genome Resources curated wild-type expression

Genes expressed here (2):
- amn (amnesiac): (adult stage, in situ reporter) PMID:26627257
- DAT (Dopamine transporter): (adult stage, in situ reporter) PMID:26627257

Structure: dopaminergic PAM neuron 13
A dopaminergic neuron of the PAM cluster that projects to the anterior-posterior layer of beta' lobe slice 1 in both hemispheres (Aso et al., 2014; Shuai et al., 2015; Li et al., 2020). Dendritic arborizations are found in the superior medial protocerebrum, crepine and to a lesser extent, the superior intermediate protocerebrum (Aso et al., 2014; Shuai et al., 2015). There are around 7 of these neurons per hemisphere (Li et al., 2020). It triggers the formation of long term memory associated with water reward (Shyu et al., 2017).
Identifier: FBbt:00111023
Synonyms: PAM-13; PAM-beta'1ap; PAM13
Parent terms: is a adult dopaminergic PAM neuron
